Gene set: abnormal ampullary gland morphology
Species: Mus musculus (genes given as human orthologs)
Database: Harmonizome dataset MPO Gene-Phenotype Associations
Description: any structural anomaly of the paired accessory, glandular, androgen-dependent outpouchings of the proximal ductus deferens, one on each side, that produce and secrete lipids and glycogen, components of the seminal fluid; they open into the ampullae at the level of the colliculus seminalis, are lined by simple columnar epithelium with large, oval nuclei, and may be distinguished from those of the prostate as they are surrounded by a characteristic, dense, fibromuscular stroma; the epithelium forms longitudinal folds and the glands contain homogeneous, dense, eosinophilic secretions with characteristic holes that impart a Swiss cheese-like appearance (Mammalian Phenotype Ontology, MP_0013323)
Link: http://www.informatics.jax.org/searches/Phat.cgi?id=MP:0013323
Set type: phenotype
Association: gene-phenotype associations from phenotyping studies of knockout mice
Measurement: association by various assays depending on phenotype

Genes (1):
- HOXA13 (homeobox A13)
